Organism: Homo sapiens
Source: Enrichr library Rare Diseases AutoRIF ARCHS4 Predictions
Set type: genes associated with a disease
Resource: https://amp.pharm.mssm.edu/geneshot/

Genes (200):
FGA, SLC22A1, ALDOB, GLTPD2, RRBP1, AKR7A3, GBA3, ANG, UGT1A9, ADH6, P4HB, SLCO1B1, ARG1, MGAT4B, CFHR2, ORM1, OAF, ACAA1, CFB, AADAC, CREB3L3, ALDH4A1, BHMT, C4A, UGT2B7,
NAT2, FMO3, C9, MTTP, CYP2C8, POR, PROC, TAT, GLYCTK, CFI, PRODH2, TM4SF5, MBL2, UGT2A3, CIDEB, F2, UGT1A4, SLC22A7, FGB, CYP4A22, A1CF, CFHR5, CYP2C9, HP, C4B,
OTC, ACY1, CYP2C18, HPR, TMEM82, ASGR1, ACSM5, SEMA4G, CYP2J2, AGXT, TST, HPX, APOC3, EPHX1, SERPINA11, HGFAC, ACOX2, PON1, C3, SLC38A3, MTARC2, HPN, SLC5A9, NUCB1, AKR1C4,
KHK, F9, ABCB4, SERPIND1, G6PC1, DPYS, UGT2B4, ADH4, MST1, APOH, CYP4F2, PCK2, ITIH1, HNF4A, KNG1, EHHADH, CPB2, PCK1, INHBC, FABP1, BAAT, AMBP, FTCD, GYS2, EPS8L2,
HSD17B6, F13B, HAO1, SERPINA7, SERPINF2, ACSM2B, C3P1, OSGIN1, CYP2D6, F12, MLXIPL, C6, RBP5, ALB, BHMT2, HAO2, AFM, EPS8L3, ACSL5, ADH1C, C8A, CFHR4, SELENOP, FMO5, SEC16B,
ASGR2, CCL15-CCL14, GPT, CYP4F12, APOC1, SLC39A5, ENTPD5, MAT1A, NR1I2, C5, SERPINA1, CYP8B1, APOC2, TF, CDHR2, PC, SERPINA4, RP4-608O15.3, AGXT2, C2, ORM2, TMEM176A, SEPHS2, ITIH3, NR1H4,
AGT, ANGPTL3, SAA4, TDO2, C8B, SERPINC1, PLG, SLC25A47, F7, CYP4A11, PAH, CLRN3, CYP27A1, CFHR3, SLC28A1, ADH1A, HGD, SLC17A4, RP5-966M1.6, APOA5, MTND4P20, C4BPA, FGG, ANPEP, MOGAT2,
ITIH2, TMBIM1, CERS2, GJB1, MST1P2, SLC39A14, PRAP1, ABCG8, F11, HPD, VTN, APCS, MST1L, FGL1, UROC1, UGT2B10, CES2, PLA2G12B, SLC2A2, C1orf115, PCYT2, CYP2E1, ITIH4, APOC4-APOC2, ASL

Set: Oxalosis
